Organism: Homo sapiens
Source: MSigDB 2026.2.Hs, GO molecular function

Members (31):
- ANKIB1 (ankyrin repeat and IBR domain containing 1)
- ARIH1 (ariadne RBR E3 ubiquitin protein ligase 1)
- ARIH2 (ariadne RBR E3 ubiquitin protein ligase 2)
- AUP1 (AUP1 lipid droplet regulating VLDL assembly factor)
- FOXL2 (forkhead box L2)
- GRIK2 (glutamate ionotropic receptor kainate type subunit 2)
- MARCHF6 (membrane associated ring-CH-type finger 6)
- MARCHF7 (membrane associated ring-CH-type finger 7)
- PARK7 (Parkinsonism associated deglycase)
- PPARA (peroxisome proliferator activated receptor alpha)
- PRKN (parkin RBR E3 ubiquitin protein ligase)
- RNF125 (ring finger protein 125)
- RNF14 (ring finger protein 14)
- RNF144A (ring finger protein 144A)
- RNF144B (ring finger protein 144B)
- RNF180 (ring finger protein 180)
- RNF185 (ring finger protein 185)
- RNF19A (ring finger protein 19A, RBR E3 ubiquitin protein ligase)
- RNF19B (ring finger protein 19B)
- RNF217 (ring finger protein 217)
- RPS3 (ribosomal protein S3)
- SIAH1 (siah E3 ubiquitin protein ligase 1)
- SIAH2 (siah E3 ubiquitin protein ligase 2)
- SIAH3 (siah E3 ubiquitin protein ligase family member 3)
- TCERG1 (transcription elongation regulator 1)
- TOLLIP (toll interacting protein)
- TRAF6 (TNF receptor associated factor 6)
- TRIM72 (tripartite motif containing 72)
- UBA2 (ubiquitin like modifier activating enzyme 2)
- UBE3D (ubiquitin protein ligase E3D)
- ZMYM2 (zinc finger MYM-type containing 2)

Gene set: GOMF_UBIQUITIN_LIKE_PROTEIN_CONJUGATING_ENZYME_BINDING
ubiquitin-like protein conjugating enzyme binding
Exact source: GO:0044390
